antennal lobe glomerulus DA4l
Drosophila melanogaster, Alliance of Genome Resources curated wild-type expression

DA4 glomerulus lateral to DA4m.

Identifier: FBbt:00007360
Synonyms: antennal lobe glomerulus DA4 lateral compartment; DA4l
Parent terms: is a antennal lobe glomerulus DA4; is a adult olfactory antennal lobe glomerulus

Genes expressed here (3):
- Or43a (Odorant receptor 43a): (adult stage, in situ reporter) PMID:17220884; (adult stage, in situ reporter) PMID:16139208
- sNPF (short neuropeptide F precursor): (adult stage, immunohistochemistry) PMID:20575072; (adult stage, in situ reporter) PMID:20575072
- Toll-6 (Toll-6): (pharate adult stage P8, in situ reporter) PMID:25741726; (pharate adult stage P8, immunohistochemistry) PMID:25741726
